# Human rhinovirus A31 2C

Organism: Homo sapiens
Source: Enrichr library Virus-Host PPI P-HIPSTer 2020
Set type: human proteins that interact, or are predicted to interact, with a virus or viral protein
Resource: http://phipster.org/

Genes (20):
ATM SRC TERF2 TK1 BRCA1 SPG7 PSMC4 EZR PSMC6 VCP FIGNL1 UBC PSMC1 TERF1 FN1 TAP2 GRB2 STAT1 STAT3 KATNAL2
